Organism: Homo sapiens
Source: Human Phenotype Ontology gene annotations

Genes with this phenotype in their diseases (8):
- C12orf57 (chromosome 12 open reading frame 57): temtamy syndrome (OMIM:218340)
- COL11A1 (collagen type XI alpha 1 chain): Marshall syndrome (OMIM:154780)
- COL2A1 (collagen type II alpha 1 chain): Kniest dysplasia (ORPHA:485, occasional)
- FBN1 (fibrillin 1): Weill-Marchesani syndrome 2, dominant (OMIM:608328, 1/1)
- GNAQ (G protein subunit alpha q): Sturge-Weber syndrome (ORPHA:3205, frequent)
- MOCS1 (molybdenum cofactor synthesis 1): sulfite oxidase deficiency due to molybdenum cofactor deficiency type A (OMIM:252150)
- MOCS2 (molybdenum cofactor synthesis 2): sulfite oxidase deficiency due to molybdenum cofactor deficiency type B1 (OMIM:252160)
- PAX2 (paired box 2): renal coloboma syndrome (OMIM:120330, occasional)

Phenotype: Lens luxation
Complete dislocation of the lens of the eye.
Identifier: HP:0012019
Synonyms: Completely dislocated lens; Completely dislocated lenses
Parent terms: is a Ectopia lentis
